Organism: Bos taurus
Source: Gene Ontology annotations
Aspect: molecular function
Evidence codes: ISS sequence or structural similarity

Genes annotated directly (1):
- UHRF1 (ubiquitin like with PHD and ring finger domains 1): enables, ISS

GO term: histone H3K18 ubiquitin ligase activity
Catalysis of the transfer of a ubiquitin molecule to histone 3 at the lysine-18 residue.
Identifier: GO:0140248
Parent terms: is a histone H3 ubiquitin ligase activity
